Set: Glaucoma iridogoniodysgenesia
Species: Homo sapiens
Database: Enrichr library Rare Diseases AutoRIF ARCHS4 Predictions
Set type: genes associated with a disease
Resource: https://amp.pharm.mssm.edu/geneshot/

Genes (200):
ABL1 ACTN1 ADAM9 ADAMTS2 ADGRA2 AKT1S1 ANXA5 ANXA6 ARHGAP31 ARHGEF11 ARHGEF17 BMP1 BOK C1R CALD1 CAPNS1 CAPZB CAVIN1 CCDC80 CD151 CD248 CD63 CD81 CDC42BPB CDC42EP1
CEBPB CENPB CHMP4B CHPF2 CKAP4 CLIC4 CLPTM1 COL12A1 COL16A1 COL1A1 COL1A2 COL5A1 COL5A2 COL6A1 COL6A2 COPZ2 CRIM1 CRTAP CTIF CTSA CTSB CTSL CTSZ CYB5R3 DAB2
DAPK3 DDR2 DRAM1 EFEMP2 EHD2 EMILIN1 ENG EPAS1 EVC FAM20C FBN1 FCGRT FKBP10 FKBP9 FLNA FN1 FRMD6 FSTL1 FURIN GAA GAS6 GNAI2 GRINA GRN HDLBP
HEG1 HTRA1 IGFBP4 IGFBP7 INF2 ITGB1 ITGB5 JCAD KIRREL1 LAMB1 LAMB2 LAMC1 LAMP1 LASP1 LGALS1 LMNA LOX LOXL2 LRP1 LRP10 LTBP2 MAPKAPK2 METRNL MGAT1 MICAL2
MINK1 MMP14 MMP2 MRAS MRC2 MXRA8 MYH9 MYL9 MYO1C MYO9B MYOF NACC2 NAGLU NBL1 NDST1 NFE2L1 NIBAN2 NID1 NTN4 NUCB1 OGFR OLFML2B PALM2AKAP2 PARVA PCOLCE
PDCD1LG2 PDGFRB PDLIM7 PFKFB3 PI4K2A PIP5K1C PLEKHM2 PLEKHO2 PLOD1 PLXND1 PNPLA6 POFUT2 PPARD PPP1R12C PSAP PXDC1 RAB11FIP5 RAB35 RAB5C RCN3 RHOC RNH1 RRAS RRBP1 SBNO2
SCAF1 SCARF2 SDF4 SEC61A1 SELENON SERPINH1 SH3PXD2A SIRPA SKI SLC12A4 SLC16A3 SLC39A13 SLC39A7 SLC4A2 SNX33 SNX9 SORBS3 SPARC SPHK1 SPSB1 SQSTM1 SYDE1 TAGLN TAOK2 TBC1D2B
TFE3 TGFBI TIMP2 TLN1 TMBIM1 TMEM127 TMEM184B TMEM63B TNFRSF1A TNIP1 TNS3 TOM1 TPM4 TRAM2 TRIP10 TSPAN4 TTYH3 TUBB6 UBTD1 VASN WDR1 ZC3H7B ZCCHC24 ZDHHC5 ZYX
